Phenotype: myoblast
Species: Danio rerio
Database: ZFIN single-gene phenotypes, by affected structure or process
Description: An embryonic (precursor) cell of the myogenic lineage that develops from the mesoderm. They undergo proliferation, migrate to their various sites, and then differentiate into the appropriate form of myocytes.
Identifier: ZFA:0009025
Synonyms: myoblasts
Parent terms: is a anatomical entity; is a cell
Child terms with annotated genes: cardiac muscle myoblast (4); skeletal muscle myoblast (13)
Aspect: zebrafish anatomy

Genes whose perturbation gives this phenotype (2):
- obscnb (obscurin, cytoskeletal calmodulin and titin-interacting RhoGEF b): (circular) WT + MO2-obscnb ZDB-PUB-120106-16
- ripply1 (ripply transcriptional repressor 1): (disorganized) ripply1<sud101/sud101> ZDB-PUB-180609-15

Further genes annotated to more specific terms (16):
fxr1 kirrel2 bag3 nkx2-5 ddx27 rac1a jam3b lamb1a pbx4 plekho1b jam2a mymk mymx fhl1a lamc1 slc8a1a
